regulation of protein localization to synapse
Gallus gallus, Gene Ontology annotations

Any process that modulates the frequency, rate or extent of protein localization to synapse.

Identifier: GO:1902473
Synonyms: regulation of protein localisation to synapse
Parent terms: is a regulation of protein localization
Regulates: regulates protein localization to synapse
Child terms with annotated genes: regulation of neurotransmitter receptor localization to postsynaptic specialization membrane (8)
Aspect: biological process
Evidence codes: IEA electronic annotation

Genes annotated directly (2):
- DLG1 (discs large MAGUK scaffold protein 1): involved in, IEA
- ABHD17B (abhydrolase domain containing 17B): involved in, IEA

Further genes annotated to more specific terms (8):
- NBEA (neurobeachin)
- NETO2 (neuropilin and tolloid like 2)
- OGT (O-linked N-acetylglucosamine (GlcNAc) transferase)
- GPC4 (glypican 4)
- TRAF6 (TNF receptor associated factor 6)
- HRAS (HRas proto-oncogene, GTPase)
- ADAM10 (ADAM metallopeptidase domain 10)
- NETO1 (neuropilin and tolloid like 1)
